Organism: Homo sapiens
Source: Enrichr library lncHUB lncRNA Co-Expression
Set type: genes whose expression correlates most with the named gene across public RNA-seq samples
Resource: https://amp.pharm.mssm.edu/lnchub/

Genes (100):
- C16orf78 (chromosome 16 open reading frame 78)
- P2RX6 (purinergic receptor P2X 6)
- PRM1 (protamine 1)
- NKX2-5 (NK2 homeobox 5)
- HOXC11 (homeobox C11)
- PPP3R2 (protein phosphatase 3 regulatory subunit B, beta)
- CIMIP4 (ciliary microtubule inner protein 4)
- CLEC4F (C-type lectin domain family 4 member F)
- POM121L12 (POM121 transmembrane nucleoporin like 12)
- TKTL2 (transketolase like 2)
- CCT8L2 (chaperonin containing TCP1 subunit 8 like 2)
- HELT (helt bHLH transcription factor)
- CMTM2 (CKLF like MARVEL transmembrane domain containing 2)
- ODF1 (outer dense fiber of sperm tails 1)
- RARRES2 (retinoic acid receptor responder 2)
- CCDC42 (coiled-coil domain containing 42)
- PDHA2 (pyruvate dehydrogenase E1 subunit alpha 2)
- ACTL7B (actin like 7B)
- PHF7 (PHD finger protein 7)
- TEX51 (testis expressed 51)
- IQCF3 (IQ motif containing F3)
- SCP2D1 (SCP2 sterol binding domain containing 1)
- CETN1 (centrin 1)
- UBQLN3 (ubiquilin 3)
- PRM3 (protamine 3)
- TNP2 (transition protein 2)
- ACTL9 (actin like 9)
- TGFBR3L (transforming growth factor beta receptor 3 like)
- BOD1L2 (biorientation of chromosomes in cell division 1 like 2)
- GK2 (glycerol kinase 2)
- SEPTIN12 (septin 12)
- FEZF2 (FEZ family zinc finger 2)
- GARIN3 (golgi associated RAB2 interactor family member 3)
- SLC6A7 (solute carrier family 6 member 7)
- TEX44 (testis expressed 44)
- SUN5 (Sad1 and UNC84 domain containing 5)
- CD160 (CD160 molecule)
- ZPBP (zona pellucida binding protein)
- HBG1 (hemoglobin subunit gamma 1)
- C10orf62 (chromosome 10 open reading frame 62)
- NEUROG1 (neurogenin 1)
- INAFM1 (InaF motif containing 1)
- DLX4 (distal-less homeobox 4)
- OR52A1 (olfactory receptor family 52 subfamily A member 1)
- GCM2 (GCM transcription factor 2)
- NRGN (neurogranin)
- PRDM9 (PR/SET domain 9)
- ANKRD7 (ankyrin repeat domain 7)
- HBE1 (hemoglobin subunit epsilon 1)
- SPEM2 (SPEM family member 2)
- SSMEM1 (serine rich single-pass membrane protein 1)
- DMBX1 (diencephalon/mesencephalon homeobox 1)
- CCDC70 (coiled-coil domain containing 70)
- KREMEN2 (kringle containing transmembrane protein 2)
- CYLC2 (cylicin 2)
- LRRC73 (leucine rich repeat containing 73)
- PGK2 (phosphoglycerate kinase 2)
- CAPZA3 (capping actin protein of muscle Z-line subunit alpha 3)
- KRT9 (keratin 9)
- SPEM1 (spermatid maturation 1)
- PRM2 (protamine 2)
- IRGC (immunity related GTPase cinema)
- HMGB4 (high mobility group box 4)
- FAM24A (family with sequence similarity 24 member A)
- SPATA19 (spermatogenesis associated 19)
- PLA2G2C (phospholipase A2 group IIC)
- SPATA3 (spermatogenesis associated 3)
- DNAJB8 (DnaJ heat shock protein family (Hsp40) member B8)
- RRAD (RRAD, Ras related glycolysis inhibitor and calcium channel regulator)
- BPIFA3 (BPI fold containing family A member 3)
- TSSK1B (testis specific serine kinase 1B)
- BSG (basigin (Ok blood group))
- C1orf185 (chromosome 1 open reading frame 185)
- ACTL7A (actin like 7A)
- TLE2 (TLE family member 2, transcriptional corepressor)
- LELP1 (late cornified envelope like proline rich 1)
- WNT6 (Wnt family member 6)
- LINC02210-CRHR1 (LINC02210-CRHR1 readthrough)
- ADAM30 (ADAM metallopeptidase domain 30)
- TPD52L3 (TPD52 like 3)
- ZNRF4 (zinc and ring finger 4)
- CRHR1 (corticotropin releasing hormone receptor 1)
- H1-7 (H1.7 linker histone)
- C16orf82 (chromosome 16 open reading frame 82)
- SPPL2C (signal peptide peptidase like 2C)
- KIF2B (kinesin family member 2B)
- COMP (cartilage oligomeric matrix protein)
- HBG2 (hemoglobin subunit gamma 2)
- IQCF2 (IQ motif containing F2)
- P3R3URF (PIK3R3 upstream open reading frame)
- ACSBG2 (acyl-CoA synthetase bubblegum family member 2)
- FSCB (fibrous sheath CABYR binding protein)
- TEX38 (testis expressed 38)
- EIF4E1B (eukaryotic translation initiation factor 4E family member 1B)
- CHD5 (chromodomain helicase DNA binding protein 5)
- GRP (gastrin releasing peptide)
- LBX1 (ladybird homeobox 1)
- ACTRT2 (actin related protein T2)
- SHCBP1L (SHC binding and spindle associated 1 like)
- PRR30 (proline rich 30)

Gene set: MCHR2-AS1
